Organism: Homo sapiens
Source: Enrichr library Rare Diseases AutoRIF Gene Lists
Set type: genes associated with a disease
Resource: https://amp.pharm.mssm.edu/geneshot/

Genes (131):
ARF4, AUH, SACS, IL6, LIF, CYP2C19, ITCH, CCR4, TNF, CD7, PDGFRB, SH2D1A, CD33, FES, DST, CD4, STAT1, GRP, INS, CAPS, CYP2C9, TANK, ADM, MANEA, PKD2,
BAD, MSC, NOS3, SARAF, STAT3, IL10, NODAL, EHF, FLT3, ARF1, C3, LAT, F5, REN, ATM, SRI, CPZ, MUC5B, FUS, SRL, BCR, POLE, PTS, ABO, PENK,
CYP3A4, IDE, CCR10, IL17C, CTSC, MUC2, CCR5, CCR6, MARCO, CD34, BOC, BID, AGA, VIP, GAA, MARS1, FANCI, INVS, TES, OAT, NOTO, BOLL, FUT2, CYP3A5, HAL,
TLR6, GALE, HBA1, EGFR, CARS1, RORC, MUC5AC, MAL, MPO, NOD2, KIT, AIDA, TEF, APC, ARC, ASPA, ARF3, LUM, CAST, MOK, GCA, NPM1, PROM1, C2, CBS,
MAPDA, HFE, TLR2, STRADA, POMC, MTOR, NNT, PTX3, CHIA, IL13, AFP, AHR, GAL, STH, KY, HAX1, ZAN, STAR, SRM, SCT, ERAS, SKI, TLR4, CRP, POLK,
HP, CLEC7A, RAN, SST, AMPH, CALCA

Set: Zygomycosis
